HP_ABNORMAL_SARCOMERE_MORPHOLOGY
Homo sapiens, MSigDB 2026.2.Hs, Human Phenotype Ontology

Abnormal sarcomere morphology. Any structural anomaly of the sarcomere, which is unit of a myofibril in a muscle cell, composed of an array of overlapping thick and thin filaments between two adjacent Z disks. []

Exact source: HP:0020201

Members (19):
FXR1, TUBA4A, ACTN2, SQSTM1, KY, LMOD2, UNC45B, RYR1, TTN, HSPB8, NOTCH2NLC, TNNT1, ADSS1, CFL2, DES, LAMA2, ANO5, ABCD3, SNUPN
